Kinase: MAPK8 (mitogen-activated protein kinase 8)
Species: Homo sapiens
Database: KEA3, STRING.bind library
Content: physical partners from STRING

Interacting proteins (83):
- FOXO3 (forkhead box O3)
- IRS1 (insulin receptor substrate 1)
- FYN (FYN proto-oncogene, Src family tyrosine kinase)
- TAF1 (TATA-box binding protein associated factor 1)
- MAPK9 (mitogen-activated protein kinase 9)
- H2BC9 (H2B clustered histone 9)
- GSTP1 (glutathione S-transferase pi 1)
- ARHGEF2 (Rho/Rac guanine nucleotide exchange factor 2)
- H2BC14 (H2B clustered histone 14)
- WWOX (WW domain containing oxidoreductase)
- ARR3 (arrestin 3)
- MAPK8IP1 (mitogen-activated protein kinase 8 interacting protein 1)
- ACE (angiotensin I converting enzyme)
- MUC1 (mucin 1, cell surface associated)
- APBB1 (amyloid beta precursor protein binding family B member 1)
- H2BC13 (H2B clustered histone 13)
- JUND (JunD proto-oncogene, AP-1 transcription factor subunit)
- HPGDS (hematopoietic prostaglandin D synthase)
- MYC (MYC proto-oncogene, bHLH transcription factor)
- JUN (Jun proto-oncogene, AP-1 transcription factor subunit)
- SRC (SRC proto-oncogene, non-receptor tyrosine kinase)
- H2BC17 (H2B clustered histone 17)
- SLC2A4 (solute carrier family 2 member 4)
- DAB1 (DAB adaptor protein 1)
- H2BC3 (H2B clustered histone 3)
- ARRB2 (arrestin beta 2)
- EP300 (EP300 lysine acetyltransferase)
- H3-4 (H3.4 histone, cluster member)
- RELN (reelin)
- WDR64 (WD repeat domain 64)
- DCP1A (decapping mRNA 1A)
- MAP3K5 (mitogen-activated protein kinase kinase kinase 5)
- CD274 (CD274 molecule)
- DUSP16 (dual specificity phosphatase 16)
- JUNB (JunB proto-oncogene, AP-1 transcription factor subunit)
- KAT5 (lysine acetyltransferase 5)
- ATM (ATM serine/threonine kinase)
- NBN (nibrin)
- H2BC12 (H2B clustered histone 12)
- WDR62 (WD repeat domain 62)
- SERPINB3 (serpin family B member 3)
- SPAG9 (sperm associated antigen 9)
- MAPK8IP3 (mitogen-activated protein kinase 8 interacting protein 3)
- H2BC12L (H2B clustered histone 12 like)
- H2BC5 (H2B clustered histone 5)
- MAPK10 (mitogen-activated protein kinase 10)
- RAD50 (RAD50 double strand break repair protein)
- TP53 (tumor protein p53)
- RPA1 (replication protein A1)
- SMAD4 (SMAD family member 4)
- H2AX (H2A.X variant histone)
- PKM (pyruvate kinase M1/2)
- SH3BP5 (SH3 domain binding protein 5)
- DUSP10 (dual specificity phosphatase 10)
- NFATC1 (nuclear factor of activated T cells 1)
- IFIT3 (interferon induced protein with tetratricopeptide repeats 3)
- H2BC1 (H2B clustered histone 1)
- WEE1 (WEE1 G2 checkpoint kinase)
- SIRT1 (sirtuin 1)
- STRN4 (striatin 4)
- LRP8 (LDL receptor related protein 8)
- APBB2 (amyloid beta precursor protein binding family B member 2)
- A1BG-AS1 (A1BG antisense RNA 1)
- LCP1 (lymphocyte cytosolic protein 1)
- YES1 (YES proto-oncogene 1, Src family tyrosine kinase)
- LGALS7 (galectin 7)
- MAPK8IP2 (mitogen-activated protein kinase 8 interacting protein 2)
- STRN3 (striatin 3)
- CRK (CRK proto-oncogene, adaptor protein)
- MAP3K11 (mitogen-activated protein kinase kinase kinase 11)
- PTPA (protein phosphatase 2 phosphatase activator)
- AKT1S1 (AKT1 substrate 1)
- MAP2K7 (mitogen-activated protein kinase kinase 7)
- H2BC15 (H2B clustered histone 15)
- LGALS7B (galectin 7B)
- HSP90AA1 (heat shock protein 90 alpha family class A member 1)
- MRE11 (MRE11 double strand break repair nuclease)
- H2BC11 (H2B clustered histone 11)
- STRN (striatin)
- PLEKHO1 (pleckstrin homology domain containing O1)
- RARA (retinoic acid receptor alpha)
- H2BC21 (H2B clustered histone 21)
- CRKL (CRK like proto-oncogene, adaptor protein)
